Compounds and their targets, DGIdb
Organism: Homo sapiens

GSK-2018682: S1PR1 (agonist; GuideToPharmacology, TTD); S1PR5 (agonist; GuideToPharmacology)
W146: S1PR1 (inhibitor; GuideToPharmacology)
NIBR-0213: S1PR1 (inhibitor; GuideToPharmacology)
VPC23019: S1PR1 (inhibitor; GuideToPharmacology); S1PR3 (inhibitor; GuideToPharmacology)
VPC44116: S1PR1 (inhibitor; GuideToPharmacology); S1PR3 (inhibitor; GuideToPharmacology); S1PR5 (agonist; GuideToPharmacology)
OZANIMOD HYDROCHLORIDE: S1PR1 (modulator; ChEMBL)
US8975409, Example 9(3): S1PR2 (TTD)
US8975409, Example 13: S1PR2 (TTD)
Unii-R228S06soh: S1PR2 (TTD)
US8975409, Comparative compound B: S1PR2 (TTD)
SCHEMBL15295829: S1PR2 (TTD)
CYM5520: S1PR2 (agonist; GuideToPharmacology)
S1P D20:1: S1PR2 (agonist; GuideToPharmacology)
COMPOUND 16 [PMID: 26794040]: S1PR2 (inhibitor; GuideToPharmacology)
US10179791, Compound 296: S1PR3 (TTD)
US8524917, 10: S1PR3 (TTD)
ZNFTXQFGUIKQQE-UHFFFAOYSA-N: S1PR3 (TTD)
US9187437, 24: S1PR3 (TTD)
BDBM50080559: S1PR3 (TTD)
US9617250, Example 1 Example 204 of D1: S1PR3 (TTD)
US10166249, Example 695: S1PR3 (TTD)
US9522888, 618: S1PR3 (TTD)
US8524917, 11: S1PR3 (TTD)
MHHFJYABEVJNEG-UHFFFAOYSA-N: S1PR3 (TTD)
YYDJCLCSBYCSCO-UHFFFAOYSA-N: S1PR3 (TTD)
US9187437, 8: S1PR3 (TTD)
US9216972, 132: S1PR3 (TTD)
US9707205, 40: S1PR3 (TTD)
BDBM50080570: S1PR3 (TTD)
US9670220, 76: S1PR3 (TTD)
JCXGHZCWAHCYGY-UHFFFAOYSA-N: S1PR3 (TTD)
US9181182, 40: S1PR3 (TTD)
US9181182, 47: S1PR3 (TTD)
US9187437, 38: S1PR3 (TTD)
US9216972, 94: S1PR3 (TTD)
US9522888, 575: S1PR3 (TTD)
US9522888, 695: S1PR3 (TTD)
BDBM50080563: S1PR3 (TTD)
US9522888, 412: S1PR3 (TTD)
US10179791, Compound 171: S1PR3 (TTD)
